lung smooth muscle development
Rattus norvegicus, Gene Ontology annotations

The process whose specific outcome is the progression of smooth muscle in the lung over time, from its formation to the mature structure.

Identifier: GO:0061145
Parent terms: is a smooth muscle tissue development; part of lung development
Aspect: biological process
Evidence codes: ISO sequence orthology

Genes annotated directly (2):
- Sox9 (SRY-box transcription factor 9): acts upstream of or within, ISO
- Srf (serum response factor): acts upstream of or within, ISO
